Organism: Mus musculus
Source: miEAA, GO Annotations indirect mature

microRNAs (2):
mmu-miR-122-5p mmu-miR-186-5p

microRNA set: negative regulation of endothelial cell chemotaxis to fibroblast growth factor (GO:2000545)
